# INPP4A

Organism: Homo sapiens
Source: miEAA, NPInter mature

microRNAs (21):
hsa-miR-32-3p, hsa-miR-23b-3p, hsa-miR-656-3p, hsa-miR-3143, hsa-miR-520d-3p, hsa-miR-520g-3p, hsa-miR-3135a, hsa-miR-4262, hsa-miR-181c-3p, hsa-miR-508-3p, hsa-miR-181b-5p, hsa-miR-10b-3p, hsa-miR-877-3p, hsa-miR-181d-5p, hsa-miR-3146, hsa-miR-452-3p, hsa-miR-1208, hsa-miR-520h, hsa-miR-524-3p, hsa-miR-944, hsa-miR-181a-3p
